Gene set: MATN4
Species: Homo sapiens
Database: Harmonizome dataset Pathway Commons Protein-Protein Interactions
Description: matrilin 4. This gene encodes a member of von Willebrand factor A domain-containing protein family. The proteins of this family are thought to be involved in the formation of filamentous networks in the extracellular matrices of various tissues. This family member is thought to be play a role in reorganizing and regenerating the corneal matrix in granular and lattice type I dystrophies. It may also be involved in wound healing in the dentin-pulp complex. Alternative splicing results in multiple transcript variants. [provided by RefSeq, May 2013] (NCBI Entrez Gene Database, 8785)
Link: http://www.ncbi.nlm.nih.gov/gene/8785
Set type: interacting protein
Association: protein-protein associations from low-throughput or high-throughput protein-protein interaction data
Measurement: association by data aggregation

Genes (314):
ABCA1, ABCA9, ABCB1, ABRA, ACACA, ACACB, ACTC1, ADAMTS20, ADNP, AGK, AGPAT1, AHNAK, AHNAK2, AIFM2, AJAP1, ALPK3, ANLN, AP4B1, ARFGAP1, ARG1, ARID4B, ARID5B, ATM, ATP5F1C, ATP5PO,
ATP6V1D, BAHCC1, BICRA, BPTF, BRD10, BRWD1, BUB1, C4A, CACNA1G, CALCOCO2, CALD1, CAVIN3, CBFB, CCM2L, CDC26, CDC42EP1, CDK5RAP2, CDV3, CENPV, CEP170, CEP55, CFAP91, CFL1, CHAF1B, CKAP4,
CLEC11A, CLSTN1, CNOT11, CNOT4, CNTN5, CPSF2, CROCC, CSF1, CSMD2, CTBP1, CTR9, CYBA, CYP2U1, DACT1, DDX24, DDX47, DDX51, DENND3, DENND6B, DHX58, DIP2B, DIRAS2, DNAH8, DNAJB12, DPM1,
DUSP15, DYNC1LI1, DYNLRB1, EHHADH, ELFN1, EP400, EPC1, ERBIN, ERP44, ETV3, ETV6, EXOSC1, FAF2, FAM117B, FANCM, FASTKD1, FERMT3, FLNA, FN1, FOSL2, FOXC2, FRMD6, FRMPD4, FZD10, FZR1,
GABRR1, GEMIN5, GFPT1, GPR158, GSK3B, GTF3C4, H1-1, H2AC4, H2AZ1, H2BC14, H3-3A, HADHB, HAX1, HCFC2, HIRA, HK1, HNRNPC, HOXA10, HOXB5, HSD17B4, HSPB1, IGF2BP2, IL16, IL1B, IMMT,
INSM1, ITGAL, JUN, KALRN, KANK2, KARS1, KCNG3, KIAA0319, KIF12, KIF20B, KLF10, KMT2A, LBX2, LCN12, LGALS1, LGALS7B, LIMS1, LOX, LRP1B, LUZP1, MAGEB10, MAGI1, MAP1A, MAP3K1, MAP3K5,
MAP3K7, MAP7D1, MAST4, MATN1, MATN2, MATN3, MAX, MCF2L2, MCM4, MCTP2, MED12L, MFHAS1, MIB1, MIDEAS, MRGBP, MRPL14, MRTFA, MTRF1, MUC3A, MUC5AC, MYC, MYO18A, MYO1D, NAIP, NAV3,
NCOR1, NCOR2, NFIL3, NOMO2, NPC1L1, NPR1, NPTX2, NRDC, NUP98, OBSCN, OPHN1, OTUD4, PADI2, PALD1, PCBP2, PDHA2, PDLIM4, PDS5B, PFDN2, PGD, PHF20, PHF6, PITX2, PKM, PLA2G4A,
PLEKHH1, PLOD2, PML, POLG, POLR3A, POP4, PPA2, PPIP5K2, PPP2R3B, PREX2, PRG4, PRKAR1B, PRR11, PRRC2A, PSMA3, PSMC1, PSMD2, PTBP1, QPCTL, RAB11FIP5, RAD50, RAG1, RALGAPA1, RBFA, RBFOX2,
RBM10, RBM39, RFX7, RIMS2, RPL26L1, RPP30, RPRD2, RPS16, RPS2, RPS21, RPS27L, RRM1, RRP1B, RUNX1, RUNX2, SACS, SAMD9L, SBNO2, SDF4, SDHA, SEC11C, SERPINH1, SETX, SGO2, SH3RF1,
SHANK2, SHE, SIPA1L3, SLC25A10, SMARCA5, SMC6, SMTN, SMYD4, SNRPD2, SNRPF, SNX19, SPATA31H1, SQOR, ST6GALNAC6, SUCLG1, SUCLG2, SYNE1, TAF2, TBL2, TDG, TENM2, TEX2, TMEM131L, TMPRSS11A, TNFRSF18,
TNPO1, TNR, TNS2, TPH1, TPP1, TRABD2A, TRAK1, TRAP1, TRPM1, TRRAP, TUBA4A, TUBB3, TUBB6, TUFM, TXN, UBA1, UBA52, UBTF, UQCRFS1, USP10, USP36, USP48, WDFY3, WIPF1, XKRX,
XYLT1, YAF2, ZBTB18, ZBTB40, ZC3H18, ZC3H7B, ZFHX3, ZNF106, ZNF354B, ZNF541, ZNF586, ZNF703, ZNF740, ZZEF1
